Organism: Homo sapiens
Source: Enrichr library Virus-Host PPI P-HIPSTer 2020
Set type: human proteins that interact, or are predicted to interact, with a virus or viral protein
Resource: http://phipster.org/

Genes (114):
APC APP ARFIP2 ARHGEF4 ATM BAG3 BRCA1 CAPN2 CD101 CD244 CD4 CD7 CD8A CD8B CDK2 CHRFAM7A CHRNA7 CLTC CSNK2A1 CTNNB1 ELAVL1 EP300 ERVK-10 ERVK-19 ERVK-21
ERVK-24 ERVK-6 ERVK-7 ERVK-8 ERVK-9 ESR1 FER FN1 GPR148 GRB2 GRK2 GSK3B HAPLN2 HDAC1 HERVK_113 HSPA4 HSPA8 IGSF3 IGSF8 IGSF9 IL12B ITGA4 KIR3DS1 LILRB1 LILRB2
MACF1 MAFG MAG MPZL1 MPZL3 MXRA8 NKTR NPM1 PILRB PPIA PPIAL4A PPIAL4D PPIB PPIC PPID PPIE PPIF PPIG PPIH PPIL2 PPIL3 PPIL6 PSMD1 Q6P2N6 RAD23B
RANBP2 S100A12 SCAF8 SCN2B SCN3B SFN SIRPB2 SNRNP200 SOX15 SOX2 SOX6 SRC STAT1 STAT3 STK3 STMN4 SUMO1 SUMO2 SYNCRIP TRBV12-3 TRGV3 TRIB3 TSG101 UBC UBD
UQCR11 VARS1 VCAM1 VCP VPREB3 VSTM2B VSTM4 YWHAB YWHAE YWHAG YWHAH YWHAQ YWHAZ ZFP69

Gene set: Human immunodeficiency virus 2 full_polyprotein 1..521 (gene: gag-pol)
